mmu-miR-322-3p
Mus musculus, DIANA-TarBase v9

Targets supported by HITS-CLIP (72):
Mtrex, Maob, Notch1, Fnip1, Lsm8, Slc12a6, Mtpn, Hmga2, Grsf1, Pccb, Tacc1, Cyrib, Fsd1l, Pip4k2a, Cox11, Aldob, Tcirg1, Ctsb, Zbed6, Xrn2, Zfhx3, Get4, Fermt2, Bltp1, Vkorc1l1,
Mpp1, Rars2, Kif1b, Huwe1, Aebp2, Chuk, Mrps18c, Sestd1, Tnnc1, Myg1, Socs5, Rfx7, Oxr1, Rxylt1, Dag1, Cox8a, Map4, Myo5a, Tmem38b, Myo1b, Zbtb20, Hyou1, Coxfa4, Kcnb1, Wapl,
Piezo1, Cyfip1, Atp1a2, Thoc2, Bicd2, Eif4g2, Ammecr1l, Zmiz1, Scamp5, Rps6ka3, Cpsf7, Sipa1l2, Ctnnb1, Slc72a1, Myo7a, Ufl1, Atp1b3, Dcaf6, Arpp19, Ilf2, Gm17087, Fnip2
